Gene list: midbrain-hindbrain boundary morphogenesis (GO:0021555)
Species: Danio rerio
Database: FishEnrichr library GO Biological Process GeneRIF
Set type: genes linked to the term through PubMed papers that mention both

Genes (10):
192346, gbx1, myo1b, znf143b, ogg1, ptpro, brd2a, gbx2, znf219, grhl2b
